# BOLA3-AS1

Organism: Homo sapiens
Source: Enrichr library lncHUB lncRNA Co-Expression
Set type: genes whose expression correlates most with the named gene across public RNA-seq samples
Resource: https://amp.pharm.mssm.edu/lnchub/

Genes (100):
- ADGRB3 (adhesion G protein-coupled receptor B3)
- AGPAT1 (1-acylglycerol-3-phosphate O-acyltransferase 1)
- AP3B2 (adaptor related protein complex 3 subunit beta 2)
- APBB1 (amyloid beta precursor protein binding family B member 1)
- ARHGEF9 (Cdc42 guanine nucleotide exchange factor 9)
- ARL10 (ARF like GTPase 10)
- ARMCX1 (armadillo repeat containing X-linked 1)
- ASTN1 (astrotactin 1)
- B4GAT1 (beta-1,4-glucuronyltransferase 1)
- BRSK1 (BR serine/threonine kinase 1)
- BRSK2 (BR serine/threonine kinase 2)
- C14orf132 (chromosome 14 open reading frame 132)
- C1orf216 (chromosome 1 open reading frame 216)
- CDK5R1 (cyclin dependent kinase 5 regulatory subunit 1)
- CDS2 (CDP-diacylglycerol synthase 2)
- CHRNB2 (cholinergic receptor nicotinic beta 2 subunit)
- CHST10 (carbohydrate sulfotransferase 10)
- CLASP2 (cytoplasmic linker associated protein 2)
- CLCN6 (Cl-/H+ antiporter 6)
- CLIP3 (CAP-Gly domain containing linker protein 3)
- CNRIP1 (cannabinoid receptor interacting protein 1)
- COPS8 (COP9 signalosome subunit 8)
- CPT1C (carnitine palmitoyltransferase 1C)
- DCTN1 (dynactin subunit 1)
- DDX25 (DEAD-box helicase 25)
- DIRAS1 (DIRAS family GTPase 1)
- DLG4 (discs large MAGUK scaffold protein 4)
- DNAJC18 (DnaJ heat shock protein family (Hsp40) member C18)
- DPP6 (dipeptidyl peptidase like 6)
- EFR3B (EFR3 homolog B)
- ENO2 (enolase 2)
- FAM171B (family with sequence similarity 171 member B)
- GDI1 (GDP dissociation inhibitor 1)
- GNAO1 (G protein subunit alpha o1)
- GPR158 (G protein-coupled receptor 158)
- GPR162 (G protein-coupled receptor 162)
- GPR173 (G protein-coupled receptor 173)
- GRIK5 (glutamate ionotropic receptor kainate type subunit 5)
- HABP4 (hyaluronan binding protein 4)
- IGSF11 (immunoglobulin superfamily member 11)
- IP6K1 (inositol hexakisphosphate kinase 1)
- JPH4 (junctophilin 4)
- KCNQ2 (potassium voltage-gated channel subfamily Q member 2)
- KDM4D (lysine demethylase 4D)
- KHDRBS3 (KH RNA binding domain containing, signal transduction associated 3)
- KIF1A (kinesin family member 1A)
- KIF3A (kinesin family member 3A)
- KIF3C (kinesin family member 3C)
- LINGO1 (leucine rich repeat and Ig domain containing 1)
- LRRC4B (leucine rich repeat containing 4B)
- LRRC4C (leucine rich repeat containing 4C)
- MAGEE1 (MAGE family member E1)
- MAPK8IP1 (mitogen-activated protein kinase 8 interacting protein 1)
- MAPK8IP2 (mitogen-activated protein kinase 8 interacting protein 2)
- MAST1 (microtubule associated serine/threonine kinase 1)
- MLLT11 (MLLT11 transcription factor 7 cofactor)
- MPP2 (MAGUK p55 scaffold protein 2)
- MYEF2 (myelin expression factor 2)
- NALCN (sodium leak channel, non-selective)
- NAP1L3 (nucleosome assembly protein 1 like 3)
- NAP1L5 (nucleosome assembly protein 1 like 5)
- NCAM1 (neural cell adhesion molecule 1)
- NKIRAS1 (NFKB inhibitor interacting Ras like 1)
- NOVA2 (NOVA alternative splicing regulator 2)
- NRSN2 (neurensin 2)
- NYAP1 (neuronal tyrosine phosphorylated phosphoinositide-3-kinase adaptor 1)
- PCDHGA8 (protocadherin gamma subfamily A, 8)
- PFKM (phosphofructokinase, muscle)
- PGBD1 (piggyBac transposable element derived 1)
- PIANP (PILR alpha associated neural protein)
- PIP4P2 (phosphatidylinositol-4,5-bisphosphate 4-phosphatase 2)
- PNMA1 (PNMA family member 1)
- PNMA8A (PNMA family member 8A)
- POMGNT2 (protein O-linked mannose N-acetylglucosaminyltransferase 2 (beta 1,4-))
- PRKCE (protein kinase C epsilon)
- PRR3 (proline rich 3)
- PRRT1 (proline rich transmembrane protein 1)
- PTPRA (protein tyrosine phosphatase receptor type A)
- RAB39B (RAB39B, member RAS oncogene family)
- REEP2 (receptor accessory protein 2)
- RUFY3 (RUN and FYVE domain containing 3)
- SCAMP5 (secretory carrier membrane protein 5)
- SEPTIN3 (septin 3)
- SGTB (small glutamine rich tetratricopeptide repeat co-chaperone beta)
- STXBP1 (syntaxin binding protein 1)
- SV2A (synaptic vesicle glycoprotein 2A)
- SYNGAP1 (synaptic Ras GTPase activating protein 1)
- SYNGR1 (synaptogyrin 1)
- SYT11 (synaptotagmin 11)
- TMCC2 (transmembrane and coiled-coil domain family 2)
- TMEM198 (transmembrane protein 198)
- TNPO2 (transportin 2)
- TSPYL4 (TSPY like 4)
- TUB (TUB bipartite transcription factor)
- USP11 (ubiquitin specific peptidase 11)
- WDR17 (WD repeat domain 17)
- YPEL4 (yippee like 4)
- ZNF25 (zinc finger protein 25)
- ZNF853 (zinc finger protein 853)
- ZSCAN26 (zinc finger and SCAN domain containing 26)
